# BK polyomavirus large T antigen

Organism: Homo sapiens
Source: Enrichr library Virus-Host PPI P-HIPSTer 2020
Set type: human proteins that interact, or are predicted to interact, with a virus or viral protein
Resource: http://phipster.org/

Genes (81):
TNNI1, CUL3, CCND1, RB1, ELAVL1, FN1, BPTF, YWHAE, CDK2, ATM, TERF1, GRB2, STAT1, BRD4, TRIM28, UBD, NKX2-5, HSPA8, PBRM1, CSNK2A1, YWHAB, PFAS, SRC, HSPA5, GCHFR,
CUL4A, RBL2, FTL, EGFR, TP53, YWHAZ, YWHAQ, VCP, CNDP2, HSPA4, TAF1, ARRB2, GSK3B, TP63, UBC, SYNCRIP, RAD23B, ESR1, PPP2R1B, BRD2, NPM1, HNRNPA3, H2BC21, TK1, CHERP,
TNNI2, SFN, TP73, YWHAG, BRD8, CUL1, POU2F1, RBL1, VCAM1, MSX2, BAG3, BRDT, RPS20, STAT3, CENPA, SMARCA2, BRCA1, SGTA, CTNNB1, EP300, BRD9, APC, H4C1, YWHAH, KAT2B,
ABL1, SUMO2, TERF2, H2AX, APP, SPTA1
